DCLK1
Homo sapiens, miEAA, NPInter mature

microRNAs (2):
- hsa-miR-501-3p
- hsa-miR-502-3p
